Relations of Homo sapiens CYB5A in MSigDB transcription factor motif sets, through Pathway Commons

CYB5A has its expression controlled by REL; RELA.